# ghrelin secretion

Organism: Rattus norvegicus
Source: Gene Ontology annotations
Aspect: biological process
Evidence codes: IEA electronic annotation; IMP mutant phenotype; ISO sequence orthology; ISS sequence or structural similarity

The regulated release of ghrelin from a cell. Ghrelin is a 28 amino acid hunger-stimulating peptide hormone.

Genes annotated directly (2):
- Ghsr (growth hormone secretagogue receptor): involved in, IMP PMID:21778696
- Ffar4 (free fatty acid receptor 4): involved in, ISS; IEA; ISO

Identifier: GO:0036321
Parent terms: is a peptide hormone secretion
